lateral ectoderm
Drosophila melanogaster, Alliance of Genome Resources curated wild-type expression

Lateral region of the ectoderm. It forms parts of the larval epidermis and the tracheal system, with other parts of these contributed to by the dorsal ectoderm (Stathopoulos and Newcomb, 2020).

Identifier: FBbt:00000121
Parent terms: is a developing embryonic structure; part of trunk ectoderm

Genes expressed here (14):
- arm (armadillo): (embryonic stage, immunohistochemistry) PMID:14504224
- cno (canoe): (embryonic stage, immunohistochemistry) PMID:14504224
- disco (disconnected): (embryonic stage 13, immunohistochemistry) PMID:1901263; (embryonic stage, in situ reporter) PMID:8951053
- Dr (Drop): (embryonic stage 7, RNA in situ) PMID:9272951; (embryonic stage 5, in situ reporter) PMID:9272951; 11 more
- fra (frazzled): (embryonic stage 10, RNA in situ) PMID:20223758; (embryonic stage 10, immunohistochemistry) PMID:20223758
- gcm (glial cells missing): (embryonic stage 13, RNA in situ) PMID:12167411; (embryonic stage 12, RNA in situ) PMID:12167411; 2 more
- gcm2 (gcm2): (embryonic stage 14, RNA in situ) PMID:12167411; (embryonic stage 15, RNA in situ) PMID:12167411; 2 more
- grn (grain): (embryonic stage 14, immunohistochemistry) PMID:16540509; (embryonic stage 13, immunohistochemistry) PMID:16540509; 8 more
- loco (locomotion defects): (embryonic stage, in situ reporter) PMID:10079238; (embryonic stage 16, RNA in situ) PMID:10079238; 1 more
- lov (jim lovell): (embryonic stage 11, immunohistochemistry) PMID:23620738; (embryonic stage 12, immunohistochemistry) PMID:23620738
- mir-iab-4 (mir-iab-4 stem loop): (embryonic stage 14, RNA in situ) PMID:22393361
- Nrx-IV (Neurexin IV): (embryonic stage, immunohistochemistry) PMID:14504224
- sens (senseless): (embryonic stage 10, RNA in situ) PMID:10975525
- Tom (Twin of m4): (embryonic stage 13, RNA in situ) PMID:11044604
